Acute Cholecystitis
Homo sapiens, Harmonizome dataset DisGeNET Gene-Disease Associations

Link: https://www.disgenet.org/browser/0/1/0/C0149520
Set type: disease
Association: gene-disease associations curated from genetic association studies
Measurement: genetic association by data aggregation from genome-wide association and other genetic association studies

Genes (21):
- ACCS (1-aminocyclopropane-1-carboxylate synthase homolog (inactive))
- ACSS2 (acyl-CoA synthetase short chain family member 2)
- ADM (adrenomedullin)
- BTBD8 (BTB domain containing 8)
- CRP (C-reactive protein)
- ECE1 (endothelin converting enzyme 1)
- HAMP (hepcidin antimicrobial peptide)
- IL6 (interleukin 6)
- LAMB2 (laminin subunit beta 2)
- LOC101060233
- MUC5AC (mucin 5AC, oligomeric mucus/gel-forming)
- OPN1MW (opsin 1, medium wave sensitive)
- OPN1MW2 (opsin 1, medium wave sensitive 2)
- PER2 (period circadian regulator 2)
- PLA2G15 (phospholipase A2 group XV)
- PMEL (premelanosome protein)
- PTX3 (pentraxin 3)
- S100A1 (S100 calcium binding protein A1)
- S100B (S100 calcium binding protein B)
- STIL (STIL centriolar assembly protein)
- THBD (thrombomodulin)
